RNA polymerase II preinitiation complex assembly
Bos taurus, Gene Ontology annotations

The formation of a large multiprotein-DNA complex that self-assembles on gene promoter through the sequential recruitment of the general initiation factors that compose the preinitiation complex (PIC) (which may include TFIIA, TFIIB, TFIID, TFIIE, TFIIF, and TFIIH complexes). The PIC engages RNA polymerase II on its DNA template strand and sparks polymerization of the first few RNA nucleotides of the nascent transcript, of which 8 are base-paired with the DNA template within a DNA bubble. PIC assembly may result in a pause step, which marks the end of the PIC assembly and may be followed by promoter clearance (exact synonym: promoter escape). For RNA polymerase II PIC assembly is preceded by the formation of a nucleosome-free region that allows the transcription machinery to access the promoter DNA.

Identifier: GO:0051123
Synonyms: RNA polymerase II transcription PIC biosynthesis; RNA polymerase II transcription PIC formation; RNA polymerase II transcriptional preinitiation complex assembly; RNA polymerase II transcriptional preinitiation complex formation
Parent terms: is a transcription preinitiation complex assembly; part of transcription initiation at RNA polymerase II promoter
Aspect: biological process
Evidence codes: IBA biological aspect of ancestor; IEA electronic annotation; ISS sequence or structural similarity

Genes annotated directly (5):
- TAF6L (TATA-box binding protein associated factor 6 like): involved in, IBA
- TAF12 (TATA-box binding protein associated factor 12): involved in, IBA
- TAF7 (TATA-box binding protein associated factor 7): involved in, IEA; IBA
- GTF2B (general transcription factor IIB): involved in, IBA; ISS
- TAF9 (TATA-box binding protein associated factor 9): involved in, IBA; IEA

Genes annotated directly: involved in, IEA (10):
ESR1, GTF2A2, GTF2E2, LOC112442960, TAF11, TAF2, TAF3, TAF4, TAF5, TAF6
